Houge-Janssens syndrome type 2
Homo sapiens, Orphanet rare diseases and associated genes

A rare genetic multiple congenital anomalies/dysmorphic syndrome characterized by variable degrees of developmental delay and intellectual disability with poor or absent speech, hypotonia, hypoplastic or absent corpus callosum, and facial dysmorphism (such as long face, frontal bossing, hypertelorism, downslanting palpebral fissures, and tented upper lip). Additional reported features include microcephaly, seizures, gait ataxia, scoliosis, and syndactyly of fingers, among others.

Identifier: ORPHA:457284
Parent terms: is a Syndrome with corpus callosum agenesis/dysgenesis as a major feature; is a Houge-Janssens syndrome; is a Genetic syndrome with corpus callosum agenesis/dysgenesis as a major feature; is a Multiple congenital anomalies/dysmorphic syndrome-intellectual disability

Associated genes (1):
- PPP2R1A (protein phosphatase 2 scaffold subunit Aalpha): disease-causing germline mutation(s), PMID:26168268
